Gene set: Ziram
Species: Homo sapiens
Database: Harmonizome dataset CTD Gene-Chemical Interactions
Description: A dithiocarbamate salt that is the zinc salt of dimethyldithiocarbamic acid. It is a broad-spectrum fungicide that is also used to accelerate the vulcanisation of rubber. (Chemical Entities of Biological Interest Ontology, CHEBI_79736)
Link: http://ctdbase.org/detail.go?type=chem&acc=D015039
Set type: chemical
Association: gene-chemical associations by manual literature curation
Measurement: association by literature curation

Genes (19):
CASP3, CASP8, CASP9, CYCS, FCGR3A, GNLY, GZMA, GZMB, GZMK, IFNG, IL4, MAPK1, MAPK3, NFKB1, PRF1, SNCA, TNF, TPO, UBA1
